negative regulation of stress fiber assembly (GO:0051497)
Homo sapiens, miEAA, GO Annotations indirect mature

microRNAs (643):
hsa-let-7a-2-3p, hsa-let-7a-5p, hsa-let-7b-5p, hsa-let-7d-5p, hsa-let-7g-3p, hsa-miR-1-3p, hsa-miR-1-5p, hsa-miR-100-5p, hsa-miR-101-3p, hsa-miR-101-5p, hsa-miR-103a-3p, hsa-miR-105-5p, hsa-miR-106b-5p, hsa-miR-107, hsa-miR-1202, hsa-miR-1205, hsa-miR-1224-5p, hsa-miR-1226-3p, hsa-miR-122b-3p, hsa-miR-1238-3p, hsa-miR-124-3p, hsa-miR-1249-5p, hsa-miR-1253, hsa-miR-1257, hsa-miR-125a-5p,
hsa-miR-125b-1-3p, hsa-miR-126-3p, hsa-miR-1262, hsa-miR-1266-3p, hsa-miR-1271-5p, hsa-miR-1273h-5p, hsa-miR-1276, hsa-miR-1277-5p, hsa-miR-128-3p, hsa-miR-1283, hsa-miR-1285-3p, hsa-miR-1287-3p, hsa-miR-129-1-3p, hsa-miR-129-2-3p, hsa-miR-1301-5p, hsa-miR-1302, hsa-miR-1303, hsa-miR-1304-3p, hsa-miR-1307-3p, hsa-miR-130a-3p, hsa-miR-130b-3p, hsa-miR-130b-5p, hsa-miR-132-3p, hsa-miR-1321, hsa-miR-133b,
hsa-miR-134-3p, hsa-miR-134-5p, hsa-miR-1343-3p, hsa-miR-1343-5p, hsa-miR-137-3p, hsa-miR-139-5p, hsa-miR-142-3p, hsa-miR-142-5p, hsa-miR-143-3p, hsa-miR-143-5p, hsa-miR-144-3p, hsa-miR-144-5p, hsa-miR-145-5p, hsa-miR-1469, hsa-miR-146a-5p, hsa-miR-147a, hsa-miR-148a-3p, hsa-miR-148b-3p, hsa-miR-149-3p, hsa-miR-152-3p, hsa-miR-155-5p, hsa-miR-15a-5p, hsa-miR-15b-5p, hsa-miR-16-2-3p, hsa-miR-16-5p,
hsa-miR-17-5p, hsa-miR-182-5p, hsa-miR-1827, hsa-miR-186-5p, hsa-miR-18a-3p, hsa-miR-1909-3p, hsa-miR-190a-3p, hsa-miR-1910-3p, hsa-miR-1910-5p, hsa-miR-1914-3p, hsa-miR-192-5p, hsa-miR-193b-3p, hsa-miR-193b-5p, hsa-miR-194-5p, hsa-miR-195-3p, hsa-miR-195-5p, hsa-miR-196a-3p, hsa-miR-196a-5p, hsa-miR-197-3p, hsa-miR-198, hsa-miR-199a-3p, hsa-miR-19a-3p, hsa-miR-19b-3p, hsa-miR-200a-3p, hsa-miR-200b-3p,
hsa-miR-200c-3p, hsa-miR-202-5p, hsa-miR-203a-3p, hsa-miR-203a-5p, hsa-miR-204-5p, hsa-miR-206, hsa-miR-20a-5p, hsa-miR-20b-5p, hsa-miR-21-3p, hsa-miR-21-5p, hsa-miR-210-3p, hsa-miR-211-5p, hsa-miR-212-3p, hsa-miR-212-5p, hsa-miR-214-3p, hsa-miR-215-5p, hsa-miR-216b-3p, hsa-miR-218-1-3p, hsa-miR-218-5p, hsa-miR-219b-3p, hsa-miR-221-3p, hsa-miR-222-3p, hsa-miR-223-3p, hsa-miR-223-5p, hsa-miR-224-3p,
hsa-miR-224-5p, hsa-miR-2278, hsa-miR-23a-3p, hsa-miR-23b-3p, hsa-miR-24-3p, hsa-miR-25-3p, hsa-miR-26b-5p, hsa-miR-27a-3p, hsa-miR-27b-3p, hsa-miR-298, hsa-miR-29a-3p, hsa-miR-29b-2-5p, hsa-miR-29b-3p, hsa-miR-29c-3p, hsa-miR-301a-3p, hsa-miR-301b-3p, hsa-miR-302a-3p, hsa-miR-302a-5p, hsa-miR-302b-3p, hsa-miR-302c-3p, hsa-miR-302d-3p, hsa-miR-302e, hsa-miR-302f, hsa-miR-3065-3p, hsa-miR-3074-5p,
hsa-miR-30a-3p, hsa-miR-30a-5p, hsa-miR-30b-3p, hsa-miR-30c-1-3p, hsa-miR-30c-2-3p, hsa-miR-30c-5p, hsa-miR-30d-3p, hsa-miR-30e-3p, hsa-miR-31-5p, hsa-miR-3117-5p, hsa-miR-3119, hsa-miR-3120-3p, hsa-miR-3122, hsa-miR-3127-3p, hsa-miR-3133, hsa-miR-3135a, hsa-miR-3136-3p, hsa-miR-3140-5p, hsa-miR-3148, hsa-miR-3150a-3p, hsa-miR-3151-5p, hsa-miR-3155a, hsa-miR-3155b, hsa-miR-3157-3p, hsa-miR-3160-3p,
hsa-miR-3163, hsa-miR-3165, hsa-miR-3167, hsa-miR-3173-3p, hsa-miR-3175, hsa-miR-3179, hsa-miR-3184-5p, hsa-miR-3187-5p, hsa-miR-32-5p, hsa-miR-3202, hsa-miR-320a-3p, hsa-miR-320b, hsa-miR-320c, hsa-miR-320d, hsa-miR-323a-3p, hsa-miR-324-3p, hsa-miR-329-3p, hsa-miR-335-5p, hsa-miR-340-3p, hsa-miR-340-5p, hsa-miR-342-3p, hsa-miR-342-5p, hsa-miR-345-3p, hsa-miR-34a-3p, hsa-miR-34a-5p,
hsa-miR-34b-3p, hsa-miR-34b-5p, hsa-miR-34c-5p, hsa-miR-3609, hsa-miR-361-3p, hsa-miR-3610, hsa-miR-3612, hsa-miR-3613-3p, hsa-miR-3613-5p, hsa-miR-3614-5p, hsa-miR-3615, hsa-miR-3617-5p, hsa-miR-3619-5p, hsa-miR-362-3p, hsa-miR-3620-3p, hsa-miR-3622a-3p, hsa-miR-3622b-3p, hsa-miR-363-3p, hsa-miR-3658, hsa-miR-3662, hsa-miR-3665, hsa-miR-3666, hsa-miR-3667-3p, hsa-miR-367-3p, hsa-miR-3675-5p,
hsa-miR-3677-5p, hsa-miR-3689a-3p, hsa-miR-3689b-3p, hsa-miR-3689c, hsa-miR-369-3p, hsa-miR-372-3p, hsa-miR-373-3p, hsa-miR-374a-5p, hsa-miR-374b-5p, hsa-miR-374c-5p, hsa-miR-376a-3p, hsa-miR-376a-5p, hsa-miR-377-3p, hsa-miR-379-3p, hsa-miR-382-3p, hsa-miR-383-3p, hsa-miR-3913-5p, hsa-miR-3924, hsa-miR-3925-5p, hsa-miR-3929, hsa-miR-3936, hsa-miR-3940-5p, hsa-miR-3941, hsa-miR-3942-5p, hsa-miR-3943,
hsa-miR-3944-5p, hsa-miR-3960, hsa-miR-3972, hsa-miR-3976, hsa-miR-409-3p, hsa-miR-410-3p, hsa-miR-411-3p, hsa-miR-412-3p, hsa-miR-423-5p, hsa-miR-424-5p, hsa-miR-425-5p, hsa-miR-4252, hsa-miR-4261, hsa-miR-4264, hsa-miR-4267, hsa-miR-4270, hsa-miR-4279, hsa-miR-4284, hsa-miR-4286, hsa-miR-429, hsa-miR-4293, hsa-miR-4295, hsa-miR-4298, hsa-miR-4300, hsa-miR-4304,
hsa-miR-4307, hsa-miR-4311, hsa-miR-4317, hsa-miR-432-5p, hsa-miR-4320, hsa-miR-4323, hsa-miR-4325, hsa-miR-4329, hsa-miR-433-3p, hsa-miR-4424, hsa-miR-4429, hsa-miR-4432, hsa-miR-4433a-3p, hsa-miR-4433b-5p, hsa-miR-4438, hsa-miR-4441, hsa-miR-4446-3p, hsa-miR-4446-5p, hsa-miR-4447, hsa-miR-4450, hsa-miR-4456, hsa-miR-4467, hsa-miR-4469, hsa-miR-4472, hsa-miR-4478,
hsa-miR-448, hsa-miR-4487, hsa-miR-4496, hsa-miR-449a, hsa-miR-449b-5p, hsa-miR-449c-5p, hsa-miR-4506, hsa-miR-4507, hsa-miR-450a-1-3p, hsa-miR-450b-3p, hsa-miR-4512, hsa-miR-4514, hsa-miR-451b, hsa-miR-452-5p, hsa-miR-4524a-5p, hsa-miR-4524b-5p, hsa-miR-454-3p, hsa-miR-455-3p, hsa-miR-455-5p, hsa-miR-4632-3p, hsa-miR-4638-5p, hsa-miR-4641, hsa-miR-4643, hsa-miR-4646-3p, hsa-miR-4649-3p,
hsa-miR-4654, hsa-miR-4659a-3p, hsa-miR-4659b-3p, hsa-miR-466, hsa-miR-4664-5p, hsa-miR-4668-5p, hsa-miR-4671-3p, hsa-miR-4675, hsa-miR-4676-3p, hsa-miR-4684-5p, hsa-miR-4687-5p, hsa-miR-4690-3p, hsa-miR-4690-5p, hsa-miR-4691-3p, hsa-miR-4691-5p, hsa-miR-4692, hsa-miR-4693-5p, hsa-miR-4695-5p, hsa-miR-4696, hsa-miR-4698, hsa-miR-4701-3p, hsa-miR-4703-5p, hsa-miR-4708-3p, hsa-miR-4709-3p, hsa-miR-4713-5p,
hsa-miR-4724-5p, hsa-miR-4728-5p, hsa-miR-4731-3p, hsa-miR-4733-3p, hsa-miR-4736, hsa-miR-4739, hsa-miR-4741, hsa-miR-4747-5p, hsa-miR-4755-3p, hsa-miR-4755-5p, hsa-miR-4756-5p, hsa-miR-4757-5p, hsa-miR-4766-3p, hsa-miR-4766-5p, hsa-miR-4768-3p, hsa-miR-4769-5p, hsa-miR-4773, hsa-miR-4778-3p, hsa-miR-4779, hsa-miR-4780, hsa-miR-4786-5p, hsa-miR-4789-3p, hsa-miR-4789-5p, hsa-miR-4793-3p, hsa-miR-4793-5p,
hsa-miR-4799-5p, hsa-miR-4801, hsa-miR-483-3p, hsa-miR-484, hsa-miR-485-5p, hsa-miR-486-5p, hsa-miR-487a-3p, hsa-miR-490-3p, hsa-miR-491-5p, hsa-miR-494-3p, hsa-miR-495-3p, hsa-miR-497-5p, hsa-miR-5003-3p, hsa-miR-5003-5p, hsa-miR-5006-3p, hsa-miR-5006-5p, hsa-miR-5007-5p, hsa-miR-500a-3p, hsa-miR-5010-3p, hsa-miR-5011-5p, hsa-miR-503-5p, hsa-miR-504-5p, hsa-miR-505-5p, hsa-miR-506-5p, hsa-miR-508-5p,
hsa-miR-5087, hsa-miR-5088-3p, hsa-miR-5089-5p, hsa-miR-511-3p, hsa-miR-5188, hsa-miR-5189-5p, hsa-miR-518a-5p, hsa-miR-5194, hsa-miR-5196-5p, hsa-miR-5197-5p, hsa-miR-519a-3p, hsa-miR-519b-3p, hsa-miR-519c-3p, hsa-miR-519d-3p, hsa-miR-520a-3p, hsa-miR-520b-3p, hsa-miR-520c-3p, hsa-miR-520d-3p, hsa-miR-520e-3p, hsa-miR-520f-5p, hsa-miR-522-3p, hsa-miR-527, hsa-miR-541-3p, hsa-miR-542-3p, hsa-miR-544b,
hsa-miR-545-5p, hsa-miR-548ac, hsa-miR-548ae-3p, hsa-miR-548ah-3p, hsa-miR-548ah-5p, hsa-miR-548aj-3p, hsa-miR-548am-3p, hsa-miR-548ao-5p, hsa-miR-548aq-3p, hsa-miR-548as-3p, hsa-miR-548ax, hsa-miR-548az-5p, hsa-miR-548bb-3p, hsa-miR-548c-3p, hsa-miR-548d-3p, hsa-miR-548e-5p, hsa-miR-548h-3p, hsa-miR-548j-3p, hsa-miR-548p, hsa-miR-548t-5p, hsa-miR-548x-3p, hsa-miR-548z, hsa-miR-558, hsa-miR-5580-3p, hsa-miR-5582-3p,
hsa-miR-5582-5p, hsa-miR-5584-5p, hsa-miR-5585-5p, hsa-miR-5590-3p, hsa-miR-5591-5p, hsa-miR-562, hsa-miR-5680, hsa-miR-5681a, hsa-miR-5683, hsa-miR-5685, hsa-miR-5688, hsa-miR-5692a, hsa-miR-5692b, hsa-miR-5692c, hsa-miR-5694, hsa-miR-5700, hsa-miR-576-3p, hsa-miR-578, hsa-miR-580-3p, hsa-miR-583, hsa-miR-595, hsa-miR-603, hsa-miR-6072, hsa-miR-6074, hsa-miR-6090,
hsa-miR-612, hsa-miR-6132, hsa-miR-615-3p, hsa-miR-623, hsa-miR-625-3p, hsa-miR-626, hsa-miR-627-3p, hsa-miR-629-3p, hsa-miR-633, hsa-miR-636, hsa-miR-637, hsa-miR-641, hsa-miR-646, hsa-miR-648, hsa-miR-6499-3p, hsa-miR-650, hsa-miR-6502-3p, hsa-miR-6502-5p, hsa-miR-6507-3p, hsa-miR-6511a-5p, hsa-miR-6512-3p, hsa-miR-6512-5p, hsa-miR-6513-3p, hsa-miR-6513-5p, hsa-miR-6516-5p,
hsa-miR-654-5p, hsa-miR-655-3p, hsa-miR-658, hsa-miR-661, hsa-miR-665, hsa-miR-668-3p, hsa-miR-670-3p, hsa-miR-6720-5p, hsa-miR-6721-5p, hsa-miR-6722-3p, hsa-miR-6726-5p, hsa-miR-6728-3p, hsa-miR-6728-5p, hsa-miR-6734-3p, hsa-miR-6734-5p, hsa-miR-6736-5p, hsa-miR-6738-5p, hsa-miR-6740-5p, hsa-miR-6741-3p, hsa-miR-6742-3p, hsa-miR-6742-5p, hsa-miR-6744-3p, hsa-miR-6749-3p, hsa-miR-6751-5p, hsa-miR-6752-5p,
hsa-miR-6753-5p, hsa-miR-6754-3p, hsa-miR-6754-5p, hsa-miR-6756-3p, hsa-miR-6757-3p, hsa-miR-6763-5p, hsa-miR-6765-3p, hsa-miR-6769a-3p, hsa-miR-6769a-5p, hsa-miR-6769b-5p, hsa-miR-6771-3p, hsa-miR-6779-3p, hsa-miR-6779-5p, hsa-miR-6780a-5p, hsa-miR-6780b-3p, hsa-miR-6782-5p, hsa-miR-6783-3p, hsa-miR-6785-5p, hsa-miR-6787-3p, hsa-miR-6788-5p, hsa-miR-6792-3p, hsa-miR-6796-5p, hsa-miR-6797-5p, hsa-miR-6799-5p, hsa-miR-6803-5p,
hsa-miR-6807-5p, hsa-miR-6808-5p, hsa-miR-6809-5p, hsa-miR-6818-5p, hsa-miR-6823-5p, hsa-miR-6825-5p, hsa-miR-6827-3p, hsa-miR-6828-5p, hsa-miR-6835-5p, hsa-miR-6836-5p, hsa-miR-6838-3p, hsa-miR-6838-5p, hsa-miR-6839-3p, hsa-miR-6840-3p, hsa-miR-6842-5p, hsa-miR-6849-3p, hsa-miR-6852-5p, hsa-miR-6857-3p, hsa-miR-6860, hsa-miR-6864-5p, hsa-miR-6867-3p, hsa-miR-6867-5p, hsa-miR-6871-3p, hsa-miR-6873-5p, hsa-miR-6875-3p,
hsa-miR-6876-3p, hsa-miR-6881-5p, hsa-miR-6883-5p, hsa-miR-6884-5p, hsa-miR-6886-3p, hsa-miR-6890-3p, hsa-miR-6890-5p, hsa-miR-6891-3p, hsa-miR-6891-5p, hsa-miR-6893-5p, hsa-miR-7-5p, hsa-miR-7106-3p, hsa-miR-7106-5p, hsa-miR-7110-5p, hsa-miR-7150, hsa-miR-7151-3p, hsa-miR-7152-5p, hsa-miR-7155-3p, hsa-miR-7160-5p, hsa-miR-7162-3p, hsa-miR-744-3p, hsa-miR-744-5p, hsa-miR-7515, hsa-miR-761, hsa-miR-766-3p,
hsa-miR-766-5p, hsa-miR-769-3p, hsa-miR-769-5p, hsa-miR-7703, hsa-miR-7846-3p, hsa-miR-7851-3p, hsa-miR-7856-5p, hsa-miR-7976, hsa-miR-802, hsa-miR-8063, hsa-miR-8064, hsa-miR-8065, hsa-miR-8072, hsa-miR-8084, hsa-miR-8485, hsa-miR-874-3p, hsa-miR-874-5p, hsa-miR-875-3p, hsa-miR-876-5p, hsa-miR-877-3p, hsa-miR-885-3p, hsa-miR-887-5p, hsa-miR-892c-3p, hsa-miR-892c-5p, hsa-miR-9-5p,
hsa-miR-920, hsa-miR-922, hsa-miR-924, hsa-miR-92a-2-5p, hsa-miR-92a-3p, hsa-miR-92b-3p, hsa-miR-93-5p, hsa-miR-938, hsa-miR-939-3p, hsa-miR-939-5p, hsa-miR-940, hsa-miR-941, hsa-miR-944, hsa-miR-9500, hsa-miR-96-3p, hsa-miR-96-5p, hsa-miR-98-5p, hsa-miR-99b-3p
